Relations of Homo sapiens RFXAP in curated interaction databases, through Pathway Commons

RFXAP interacts with ANKRA2 (IntAct/BioGRID) [PMID 25752541]; ATF2 (BIND) [PMID 15546613]; CEBPB (BIND) [PMID 16054042]; CEBPG (BIND) [PMID 16054042]; E2F1 (BIND) [PMID 11799067]; E2F4 (BIND) [PMID 11799067, 15525513, 15782160]; EPS8 (BioGRID) [PMID 21988832]; H2AC12 (IntAct/BioGRID) [PMID 30021884]; H2AC4 (IntAct/BioGRID) [PMID 30021884]; H2AC8 (IntAct/BioGRID) [PMID 30021884]; H2BC9 (IntAct/BioGRID) [PMID 30021884]; H3-3A (BioGRID) [PMID 36089195]; H3-3B (BioGRID) [PMID 36089195]; H3C1 (IntAct/BioGRID) [PMID 29568061]; H3C10 (IntAct/BioGRID) [PMID 29568061]; H3C11 (IntAct/BioGRID) [PMID 29568061]; H3C12 (IntAct/BioGRID) [PMID 29568061]; H3C2 (IntAct/BioGRID) [PMID 29568061]; H3C3 (IntAct/BioGRID) [PMID 29568061]; H3C4 (IntAct/BioGRID) [PMID 29568061]; H3C6 (IntAct/BioGRID) [PMID 29568061]; H3C7 (IntAct/BioGRID) [PMID 29568061]; H3C8 (IntAct/BioGRID) [PMID 29568061]; H4C1 (BioGRID) [PMID 30804502]; H4C11 (BioGRID) [PMID 30804502].
RFXAP interacts with H4C12 (BioGRID) [PMID 30804502]; H4C13 (BioGRID) [PMID 30804502]; H4C14 (BioGRID) [PMID 30804502]; H4C15 (BioGRID) [PMID 30804502]; H4C16 (BioGRID) [PMID 30804502]; H4C2 (BioGRID) [PMID 30804502]; H4C3 (BioGRID) [PMID 30804502]; H4C4 (BioGRID) [PMID 30804502]; H4C5 (BioGRID) [PMID 30804502]; H4C6 (BioGRID) [PMID 30804502]; H4C8 (BioGRID) [PMID 30804502]; H4C9 (BioGRID) [PMID 30804502]; HDAC4 (BioGRID) [PMID 15964851]; HNF4A (IntAct/BioGRID) [PMID 35140242]; JUN (BIND) [PMID 15546613]; MLLT1 (BioGRID) [PMID 20431927]; MYC (BIND) [PMID 15944709]; NCL (BioGRID) [PMID 22939629]; NFIX (IntAct/BioGRID) [PMID 35140242]; NFYC (IntAct/BioGRID) [PMID 35140242]; NRF1 (BIND) [PMID 15525513]; PAX6 (IntAct/BioGRID) [PMID 35140242]; POLR2A (BIND) [PMID 15899964]; RBL2 (BIND) [PMID 15525513]; RFX5 (IntAct/BioGRID/HPRD) [PMID 9118943, 10938133, 20732328, 26496610, 28514442, 33961781].
RFXAP interacts with RFXANK (IntAct/BioGRID/HPRD) [PMID 10825209, 10938133, 11463838, 25752541, 33961781]; SH2D3A (BioGRID) [PMID 33961781]; SLC16A11 (IntAct) [PMID 28666119]; SMARCA4 (HPRD) [PMID 15781111]; SNU13 (BioGRID) [PMID 22939629]; TAF1 (BIND) [PMID 15899964]; ZRANB1 (BioGRID) [PMID 35944360].
RFXAP is in a complex with RFX5 (IntAct/CORUM) [PMID 14681455, 20637319, 20732328]; RFXANK (IntAct/CORUM) [PMID 14681455, 20637319, 20732328].